microRNA set: Arhgef11
Species: Mus musculus
Database: miEAA, miRTarBase mature

microRNAs (4):
mmu-miR-128-3p, mmu-miR-466f-3p, mmu-miR-467f, mmu-miR-669f-3p
